Disease: ectodermal dysplasia 1
Species: Rattus norvegicus
Database: Alliance of Genome Resources disease annotations
Description: A hypohidrotic ectodermal dysplasia that has material basis in X-linked recessive mutation in EDA on chromosome Xq13.1.
Identifier: DOID:0111664
Synonyms: anhidrotic ectodermal dysplasia 1; anhydrotic ectodermal dysplasia 1; Christ Siemens Touraine syndrome; CST syndrome; CST syndromes; ECTD1
Parent terms: is a X-linked recessive disease; is a hypohidrotic ectodermal dysplasia
Evidence codes: IEA electronic annotation

Associated genes (1):
- Eda (ectodysplasin-A): implicated via orthology, IEA based on EDA (Hsa), Eda (Mmu)
